SOX15 (SRY-box transcription factor 15)
Homo sapiens, ChEA3 tissue library, hematopoietic

Content: genes co-expressed with the factor in samples of this tissue

Co-expressed genes (300):
KRT14, KRT17, KRT5, LAMB3, KRT6A, PKP1, KRT7, GJB3, S100A14, KRT6B, SAA1, PTHLH, LAMC2, ITGB4, SERPINB5, FGFBP1, SFN, TNS4, KRT19, TRIM29, LCE3D, S100A2, COL17A1, SLC8A2, C1orf116,
ADGRF4, NLRP3P1, LAMA3, SERPINB3, SAA2-SAA4, ITGB6, CKMT1A, CBLC, EGFR, RAB25, AC234582.1, CLDN1, CKMT1B, RSPO4, RP11-388G3.1, SNAI2, ALDH1A3, SPRR1B, S100A7, FAT2, DSP, PERP, TFAP2A, IL1A, KLF5,
TACSTD2, ANXA8, EPHA2, BNC1, SH2D5, PLCH2, CH507-42P11.2, C1QL1, SEMA3F, SACK1H, ANXA8L1, BCL9L, GRB7, KRT6C, F3, ANKRD18EP, GJB5, MST1R, NKX2-8, GJB2, PERM1, PCDH1, PMEPA1, MET, SDC4,
ITGA6, NIPAL4, C19orf33, FHOD3, TGFA, IGFL1, CDS1, BAG3, TENT5B, DDR1, SLC7A5, KCNS1, CDH3, KLK14, TGM1, CNOT12, LCE3E, FBXO2, SDC1, ARHGEF34P, ARHGEF16, LAMA5, COL4A6, SACK1B, ITGA3,
CLDN7, WI2-2118C23.2, CEP170B, RP11-456N14.6, LAD1, RHOD, SBSN, ZBTB45P2, IRF6, ERRFI1, GCK, NAGS, SPRR3, UCN2, NECTIN1, YBX2, RP11-757F18.3, TUBA3D, SCNN1A, ITPR3, DAB2IP, CAV1, PPL, AHNAK2, ERF,
IRX2, CAMSAP2, KRT16P5, PKP3, COL7A1, CADM3, MAP7D1, CALML3, OVOL1, EFNB1, SPRR1A, PXN, JUP, ARHGEF5, PPP1R14C, CCK, PLEKHN1, LGALS7, CLCA2, PTPRF, SEPTIN10, PORCN, ANLN, MRGPRX4, FSTL3,
HAS3, CDKN2A, CLTB, PLEC, FLNB, ENTPD2, ZFP36L1, NTF4, NDRG1, IER3, PRNP, TUBA1C, ARHGAP23, DSC3, MAL2, CACNA1H, GPX3, EPAS1, VSTM2L, SHC1, TMEM54, INHA, FOSL1, NPHP4, SUFU,
RNASE7, PTP4A1, B3GNT3, KIAA1217, NCAPH, MTSS2, CDC42EP1, ALS2CL, FSCN1, CAMSAP3, ATN1, MINK1, PPDPF, PHLDA2, RP11-1223D19.6, EPS8L2, OR5BA1P, CRCT1, SERINC2, IVL, KRT16P6, SH3PXD2B, VAV2, HSPB1, ALDH3B2,
PDLIM7, PTPRU, ISY1-RAB43, TUBB6, CDKN1A, AC005943.2, SRC, PACSIN3, CD164L2, CH17-13I23.3, SOX9, DOK7, AC027682.1, ATP2A2, TUBB4B, CTD-2135J3.4, NFE2L1, CLSTN1, TGFBI, SMTN, AGRN, PLCB3, WWP1P1, RRBP1, KLHL4,
HRCT1, ZBED2, ATP1A1, EHF, GAS1, S100A11, PLAU, TNIP1, PLXNB1, CH507-396I9.7, RAPH1, MDFI, ARHGDIA, HDGF, RIPK4, DAG1, CRYBB3, PLXNA2, MT2A, CELSR2, ACTN4, FERMT1, MYO1B, ZNF541, SLC9A1,
SKI, ITPKC, CHMP4B, CLPTM1, AKT1S1, EPCAM, CSF3, CRIP2, CLDN34, KRT80, FOXL1, DKK3, HS6ST2, KRT87P, FAM50A, FZD6, TFCP2L1, IRX2-DT, PRMT3, REN, OSMR, S100A3, AMIGO2, SCD, RP1-20N18.10,
AJUBA, RELA, RAB5C, IL20RB, LAMB1, CGB7, DCDC2C, HSPA8P6, CAPN2, SLC16A3, SF3A2, KIAA1549L, SLC6A15, S100A10, FOXE1, PTPN1, ITGA2, ZNF598, ZNF777, THBD, TNFRSF12A, AC093162.5, SACK1G, PLEK2, EIF4G1
